Makaira nigricans: curated Gene Ontology annotations
Source: UniProt-GOA
Evidence codes: ISS sequence or structural similarity

calcium ion import into sarcoplasmic reticulum (biological process, GO:1990036)
- atp2a1 (Sarcoplasmic/endoplasmic reticulum calcium ATPase 1): involved in, ISS

calcium ion transport (biological process, GO:0006816)
- atp2a1: involved in, ISS

negative regulation of striated muscle contraction (biological process, GO:0045988)
- atp2a1: involved in, ISS

positive regulation of fast-twitch skeletal muscle fiber contraction (biological process, GO:0031448)
- atp2a1: involved in, ISS

regulation of striated muscle contraction (biological process, GO:0006942)
- atp2a1: involved in, ISS

removal of superoxide radicals (biological process, GO:0019430)
- mb (Myoglobin): involved in, ISS

H zone (cellular component, GO:0031673)
- atp2a1: located in, ISS

I band (cellular component, GO:0031674)
- atp2a1: located in, ISS

endoplasmic reticulum (cellular component, GO:0005783)
- atp2a1: located in, ISS

endoplasmic reticulum membrane (cellular component, GO:0005789)
- atp2a1: located in, ISS

endoplasmic reticulum-Golgi intermediate compartment (cellular component, GO:0005793)
- atp2a1: located in, ISS

membrane (cellular component, GO:0016020)
- atp2a1: located in, ISS

perinuclear region of cytoplasm (cellular component, GO:0048471)
- atp2a1: located in, ISS

sarcoplasm (cellular component, GO:0016528)
- mb: located in, ISS

sarcoplasmic reticulum (cellular component, GO:0016529)
- atp2a1: located in, ISS

sarcoplasmic reticulum membrane (cellular component, GO:0033017)
- atp2a1: located in, ISS

ATP binding (molecular function, GO:0005524)
- atp2a1: enables, ISS

P-type calcium transporter activity (molecular function, GO:0005388)
- atp2a1: enables, ISS

calcium ion binding (molecular function, GO:0005509)
- atp2a1: enables, ISS

nitrite reductase activity (molecular function, GO:0098809)
- mb: enables, ISS

oxygen carrier activity (molecular function, GO:0005344)
- mb: enables, ISS

peroxidase activity (molecular function, GO:0004601)
- mb: enables, ISS
